Organism: Homo sapiens
Source: Harmonizome dataset CCLE Cell Line Gene Mutation Profiles
Set type: cell line
Association: gene-cell line associations by mutation of gene in cell line
Measurement: gene mutation by hybrid capture sequencing

Genes (79):
MYO18B, EPS15, PAX3, FLI1, CCNG1, TP53, GRIA3, ALK, NCAM1, MAP3K14, RPS6KA5, AAK1, AKAP12, DACH1, BRD2, MAP3K1, EXT1, MAF, PDCD11, LMNA, TYRO3, ILK, GSK3B, EGF, RPS6KL1,
ETV1, ADGRG4, DGKB, TOP1, TMEM123, CLTCL1, TRIP11, PHKG1, GUCY2C, HNF1A, SET, MYH11, MYLK, PGR, CARD10, PRKCI, TRPS1, CHRNB4, NFKB1, ITPR2, CASP6, CSNK1A1L, FN1, NPRL2, ADAM28,
NR1H2, AURKC, PDK4, RASGRF1, HIF1A, CDK11B, SOX2, STK31, NAV3, ZNF423, TP63, EPHA6, MLLT3, TTN, PDGFRA, SRPK1, HOXA11, ALPK1, VEGFC, FANCD2, SSU72, CEP43, TNRC6B, BCL11B, NFIA,
TLK1, SMAD4, KALRN, TSC1

Set: SNU308
cell line derived from biliary_tract (Cancer Cell Line Encyclopedia)
